# MP_ABNORMAL_LENS_INDUCTION

Organism: Mus musculus
Source: MSigDB 2026.2.Mm, Mammalian Phenotype Ontology

any anomaly in the signaling at short range between the head ectoderm and the optic vesicle that results in the head ectoderm forming a lens

Members (15):
Bmp4, Bmp7, Csk, Foxe3, Gje1, Grip1, Mab21l1, Mab21l2, Maf, Msx2, Mycn, Pax6, Rab23, Sox1, Tfap2a

Exact source: MP:0001288
